Gene set: Human papillomavirus type 57 E6
Species: Homo sapiens
Database: Enrichr library Virus-Host PPI P-HIPSTer 2020
Set type: human proteins that interact, or are predicted to interact, with a virus or viral protein
Resource: http://phipster.org/

Genes (9):
- ARHGEF4 (Rho guanine nucleotide exchange factor 4)
- BAG3 (BAG cochaperone 3)
- GRB2 (growth factor receptor bound protein 2)
- RB1 (RB transcriptional corepressor 1)
- RBL1 (RB transcriptional corepressor like 1)
- RBL2 (RB transcriptional corepressor like 2)
- SRC (SRC proto-oncogene, non-receptor tyrosine kinase)
- STAT1 (signal transducer and activator of transcription 1)
- STAT3 (signal transducer and activator of transcription 3)
